Organism: Xenopus laevis
Source: Alliance of Genome Resources disease annotations
Evidence codes: IEA electronic annotation

Associated genes (2):
- myh3.S (myosin, heavy chain 3, skeletal muscle, embryonic S homeolog): implicated via orthology, IEA based on MYH3 (Hsa)
- myh3.L (myosin, heavy chain 3, skeletal muscle, embryonic L homeolog): implicated via orthology, IEA based on MYH3 (Hsa)

Disease: contractures, pterygia, and spondylocarpotarsal fusion syndrome 1B
A contractures, pterygia, and spondylocarpotarsal fusion syndrome that is characterized by contractures of proximal and distal joints, pterygia involving the neck, elbows, fingers, and/or knees, and variable vertebral, carpal, and tarsal fusions and that has material basis in compound heterozygous mutation in the MYH3 gene on chromosome 17p13.
Identifier: DOID:0081322
Synonyms: Autosomal recessive multiple pterygium syndrome; contractures, pterygia, and variable skeletal fusions syndrome 1B; CPSFS1B; CPSKF1B
Parent terms: is a autosomal recessive disease; is a contractures, pterygia, and spondylocarpotarsal fusion syndrome
